# mitochondrial proton-transporting ATP synthase, catalytic core (GO:0005754)

Organism: Homo sapiens
Source: miEAA, GO Annotations indirect mature

microRNAs (104):
hsa-miR-216a-5p hsa-miR-1827 hsa-miR-17-5p hsa-miR-1233-5p hsa-miR-4692 hsa-miR-324-5p hsa-miR-6778-5p hsa-miR-4645-5p hsa-miR-371a-5p hsa-miR-373-5p hsa-miR-149-5p hsa-miR-125b-5p hsa-miR-339-3p hsa-miR-6853-5p hsa-miR-629-3p hsa-miR-320a-3p hsa-miR-331-3p hsa-miR-4654 hsa-miR-92a-3p hsa-miR-371b-5p hsa-miR-194-3p hsa-miR-101-3p hsa-miR-6827-3p hsa-miR-5091 hsa-miR-616-5p
hsa-miR-4769-5p hsa-miR-4755-3p hsa-miR-7977 hsa-miR-548c-3p hsa-miR-6895-5p hsa-miR-652-3p hsa-miR-1910-3p hsa-miR-6134 hsa-miR-1288-5p hsa-miR-4269 hsa-miR-151a-5p hsa-miR-423-5p hsa-miR-5582-5p hsa-miR-3974 hsa-miR-377-5p hsa-miR-4649-3p hsa-miR-1229-3p hsa-miR-6851-5p hsa-miR-877-3p hsa-miR-302f hsa-miR-128-3p hsa-miR-6877-5p hsa-miR-383-3p hsa-miR-4457 hsa-miR-5583-3p
hsa-miR-100-5p hsa-miR-4536-5p hsa-miR-3681-3p hsa-miR-4640-5p hsa-miR-6516-5p hsa-miR-3613-3p hsa-miR-4726-5p hsa-miR-3123 hsa-miR-23a-3p hsa-miR-193b-3p hsa-miR-134-3p hsa-miR-4514 hsa-miR-7847-3p hsa-miR-6715b-5p hsa-miR-216a-3p hsa-miR-16-5p hsa-miR-6870-3p hsa-miR-18a-3p hsa-miR-6086 hsa-miR-4537 hsa-miR-26a-5p hsa-miR-93-5p hsa-miR-3714 hsa-miR-23b-3p hsa-miR-3689d
hsa-miR-6840-3p hsa-miR-139-3p hsa-miR-372-5p hsa-miR-4673 hsa-let-7f-5p hsa-miR-6880-5p hsa-miR-5693 hsa-miR-624-3p hsa-miR-6781-5p hsa-miR-219b-3p hsa-miR-4648 hsa-miR-6511a-5p hsa-miR-1301-3p hsa-miR-320b hsa-miR-6499-3p hsa-miR-1292-3p hsa-miR-6508-3p hsa-miR-4318 hsa-miR-24-3p hsa-miR-615-3p hsa-miR-125b-2-3p hsa-miR-513b-5p hsa-miR-1228-3p hsa-miR-31-5p hsa-miR-340-3p
hsa-miR-218-5p hsa-miR-1972 hsa-miR-744-5p hsa-miR-324-3p
